Organism: Homo sapiens
Source: BloodGen3 blood transcription modules
Method: co-expression across 16 blood transcriptome conditions

Genes (48):
ABCA2, APAF1, BAG4, BCAT1, CCDC17, CD177, CNEP1R1, COL7A1, CTRC, CYFIP1, DAAM2, FAM177A1, GPER1, GRB10, H2AC21, HOOK3, HYAL2, IER5L, IFNA10, INCA, KCMF1, LOC647121, HS.137078, HS.30972, HS.31961, HS.374832, HS.402146, HS.537779, HS.549784, HS.559604, HS.579631, MPP7, MXRA7,
PAQR6, PDLIM7, PEAK3, PFKFB2, PGM5, PVR, SEC61A2, SERPINA1, SLC25A29, ST14, ST6GALNAC3, TCF7L2, THRAP3, TMEM217, TRAF7

Module: M16.37
Module aggregate: A33
